microRNA set: chr10 122648339 122679415
Species: Mus musculus
Database: miEAA, miRBase Cluster precursor

microRNAs (2):
mmu-mir-6412, mmu-mir-8104
